# rno-miR-628

Organism: Rattus norvegicus
Source: miRDB v6.0
Method: targets predicted by MirTarget, scored from 50 to 100; a score above 80 is most likely real

Predicted targets, score 80 to 90 (23):
Atp2a2, Bcl6, Catsper3, Col4a1, Dennd2c, Eaf1, Ednrb, Hmgb3, Kctd15, Kmo, Lims2, Mpp1, Pitx2, Pkd2, Pou6f2, Rbm20, Rimbp2, Stk40, Stra6, Tmprss5, Wars2, Zcchc12, Zfp799

Predicted targets, score 90 to 100 (5):
- Atg4a (autophagy related 4A, cysteine peptidase)
- Birc6 (baculoviral IAP repeat-containing 6)
- Lsm14a (LSM14A mRNA processing body assembly factor)
- St6gal1 (ST6 beta-galactoside alpha-2,6-sialyltransferase 1)
- Ugt8 (UDP glycosyltransferase 8)
